Phenotype: decreased protein localization to meiotic spindle pole body during meiosis II
Species: Schizosaccharomyces pombe
Database: PomBase single-locus phenotype annotations
Description: A cell phenotype in which the localization of a protein to the meiotic spindle pole body is decreased during the second meiotic nuclear division.
Identifier: FYPO:0006317
Synonyms: decreased protein localisation to meiotic spindle pole body during meiosis II; decreased protein localization to meiotic SPB during meiosis II; decreased protein localization to meiotic spindle pole body during second meiotic nuclear division; decreased protein localization to spindle pole body during meiosis II; reduced protein localization to meiotic spindle pole body during meiosis II
Parent terms: is a decreased protein localization to meiotic spindle pole body

Genes whose perturbation gives this phenotype (2):
- cdc11 (SIN component scaffold protein cdc11): cdc11-123 (amino_acid_mutation, Not assayed or wild type, microscopy) PMID:18562696; cdc11-123 (amino_acid_mutation, Not assayed or wild type, microscopy) PMID:18411246
- sid4 (SIN component scaffold protein Sid4): sid4-SA1 (amino_acid_mutation, Not assayed or wild type, microscopy) PMID:18562696; sid4+ (wild_type, Ectopic, microscopy) PMID:18562696
